# autophagy of mitochondrion

Organism: Homo sapiens
Source: Gene Ontology annotations
Aspect: biological process
Evidence codes: IBA biological aspect of ancestor; IDA direct assay; IEA electronic annotation; IGI genetic interaction; IMP mutant phenotype; NAS non-traceable author statement

The autophagic process in which mitochondria are delivered to a type of vacuole and degraded in response to changing cellular conditions.

Genes annotated directly (13):
- FUNDC1 (FUN14 domain containing 1): acts upstream of or within, IGI with MAP1LC3A PMID:22267086; IMP PMID:22267086 | involved in, IDA PMID:22267086; IBA
- MAP1LC3B2 (microtubule associated protein 1 light chain 3 beta 2): involved in, IEA
- PRKN (parkin RBR E3 ubiquitin protein ligase): involved in, IMP PMID:19029340; IMP PMID:23933751; IMP PMID:24896179; IDA PMID:25621951
- MAP1LC3A (microtubule associated protein 1 light chain 3 alpha): acts upstream of or within, IGI with FUNDC1 PMID:22267086 | involved in, IEA
- MAP1LC3B (microtubule associated protein 1 light chain 3 beta): involved in, IEA
- MARK2 (microtubule affinity regulating kinase 2): involved in, NAS PMID:24522549
- FBXO7 (F-box protein 7): involved in, IMP PMID:23933751
- PINK1 (PTEN induced kinase 1): involved in, IMP PMID:20798600; IMP PMID:23933751; IMP PMID:24896179; IBA
- SQSTM1 (sequestosome 1): involved in, NAS PMID:20098416
- BNIP3 (BCL2 interacting protein 3): involved in, NAS PMID:22505714
- CISD2 (CDGSH iron sulfur domain 2): involved in, IBA; IEA
- CDKN2A (cyclin dependent kinase inhibitor 2A): involved in, IMP (occurs in hippocampal neuron) PMID:25217637
- FBXL4 (F-box and leucine rich repeat protein 4): acts upstream of or within, IMP PMID:32525278 | involved in, IEA

Genes annotated directly: involved in, IBA (10):
- ATG12 (autophagy related 12)
- ATG2A (autophagy related 2A)
- ATG2B (autophagy related 2B)
- ATG3 (autophagy related 3)
- FUNDC2 (FUN14 domain containing 2)
- RB1CC1 (RB1 inducible coiled-coil 1)
- WDR45 (WD repeat domain 45)
- WDR45B (WD repeat domain 45B)
- WIPI1 (WD repeat domain, phosphoinositide interacting 1)
- WIPI2 (WD repeat domain, phosphoinositide interacting 2)

Further genes annotated to more specific terms (46):
ABI2 AMBRA1 ARFIP2 ARHGAP26 ATG10 ATG13 ATG14 ATG4A ATG4B ATG4C ATG4D ATG5 ATG7 ATG9A ATG9B BECN1 BECN2 CLEC16A CTSK EIF2S1 GABARAP GABARAPL1 GABARAPL2 GABARAPL3 HDAC6
LRBA MAP1LC3C MFN2 NIPSNAP1 NIPSNAP2 NIPSNAP3A NIPSNAP3B OGT OPTN PHB2 RIMOC1 SNX30 SNX7 SPATA18 SPATA33 TIMM23 UBXN6 ULK1 ULK2 ULK3 VCP

Identifier: GO:0000422
Parent terms: is a autophagy
Child terms with annotated genes: mitophagy (53); mitophagy by internal vacuole formation (1)
